# H3K4me1_Stomach Smooth Muscle

Organism: Homo sapiens
Source: Harmonizome dataset Roadmap Epigenomics Histone Modification Site Profiles
Set type: histone modification site profile
Association: gene-histone modification site profile associations by modification of histone near gene in cell or tissue
Measurement: histone DNA-binding by ChIP-seq

Genes (3239):
AACS AADAT AARS2 AARSD1 AASS ABCA1 ABCA3 ABCG4 ABHD14A ABHD14A-ACY1 ABHD3 ABHD6 ABITRAM ABLIM1 ACACA ACAD8 ACADL ACADS ACBD7 ACE ACHE ACOT12 ACOX3 ACOXL ACRBP
ACSF2 ACSL6 ACSS2 ACTR10 ACTR1A ACTR5 ACVR1C ACY1 ACYP2 ADAM15 ADAM23 ADAMTS10 ADAMTS14 ADAMTS3 ADAMTS7 ADAMTSL1 ADAMTSL5 ADARB2 ADCK5 ADCY1 ADGRG6 ADGRV1 ADORA2A-AS1 ADPRHL1 ADRA1B
AFAP1L1 AFG3L1P AGBL2 AGBL4 AGBL5 AGL AGMAT AGT AGTPBP1 AIF1L AIRIM AJAP1 AK5 AK7 AK8 AK9 AKAP10 AKAP12 AKAP5 AKR1B1 AKR7A3 AKTIP ALDH1A1 ALDH1A2 ALDH1A3
ALDH1L1 ALDH1L2 ALDH3A2 ALDH5A1 ALDOC ALG1 ALG10B ALG2 ALG5 ALG6 ALK ALKAL1 ALKAL2 ALKBH4 ALKBH6 ALOX12 ALOX15 ALOX5 ALPL ALS2 ALX1 AMDHD1 AMER2 AMOT ANAPC13
ANK1 ANK3 ANKRA2 ANKRD18B ANKRD18DP ANKRD26 ANKRD27 ANKRD29 ANKRD30BL ANKRD31 ANKRD34B ANKRD37 ANKRD45 ANKRD49 ANKRD53 ANKRD6 ANKS1A ANO3 ANO4 ANOS1 ANP32A ANP32E ANXA2R AOPEP AOX1
AP3B1 AP3B2 APAF1 APBA1 APBA3 APLN APOBEC3B APOBEC3C APOC1P1 APOL6 AQP11 AQP3 ARB2A ARC ARFGEF3 ARFIP2 ARG2 ARHGAP19 ARHGAP19-SLIT1 ARHGAP20 ARHGAP22 ARHGAP33 ARHGAP42 ARHGEF16 ARHGEF18
ARHGEF25 ARHGEF3 ARIH2 ARL16 ARL4D ARL6IP1 ARL6IP4 ARMC10 ARMC12 ARMC3 ARMH4 ARSA ARSB ARSI AS3MT ASAP1 ASB1 ASB8 ASIC1 ASPHD1 ASPM ASTN2 ATAD3A ATIC ATL2
ATMIN ATOH7 ATP13A2 ATP1A1 ATP1A1-AS1 ATP2B2 ATP5F1D ATP5MC2 ATP5ME ATP6V0A1 ATP6V0E1 ATP6V1E2 ATP7B ATP8B3 ATPAF2 ATRNL1 AVIL AVPR1B B3GALNT1 B3GAT1 B3GNT7 B4GALNT4 B9D2 BAALC-AS2 BABAM1
BABAM2 BAIAP2L1 BARX1 BATF3 BBOF1 BBOX1 BBS1 BBS4 BBS5 BCAN BCAS2 BCAS3 BCCIP BCL2L10 BCL2L12 BCL9 BCO1 BCRP2 BCS1L BEND6 BICC1 BICDL1 BICRAL BIK BIRC5
BLNK BLOC1S5 BLOC1S5-TXNDC5 BLTP3A BLVRB BMAL2 BMP2 BMP7 BMP8A BMS1 BNC1 BOLL BORA BPHL BPNT1 BRCA2 BRD7P3 BRIP1 BRIX1 BRSK2 BSN BSN-DT BST1 BTBD17 BTBD9
BTD BTF3L4 BTG3 BTN3A2 BUB1 BUD13 C10orf67 C10orf71 C11ORF48 C11orf65 C12orf42 C12orf56 C12orf75 C14orf119 C16orf46 C17orf75 C18ORF21 C18orf54 C19orf47 C1orf115 C1orf122 C1orf50 C1orf53 C1QBP C1QL1
C1QTNF12 C1QTNF2 C1QTNF4 C1QTNF5 C1RL-AS1 C20orf96 C22orf23 C2CD4B C2CD4C C2orf15 C2orf69 C2orf76 C3orf52 C3orf62 C3orf80 C4orf36 C5orf22 C5orf34 C5orf52 C5orf63 C6orf118 C7orf57 C8orf33 C8orf48 CA13
CA3 CA5B CA8 CA9 CABP7 CABYR CACNA2D2 CACNA2D3 CACNB4 CACNG6 CACTIN-AS1 CADM4 CALB2 CALM1 CAMK2D CAMK2N2 CAMK4 CAPG CAPRIN2 CAPS2 CAPSL CARMIL3 CASC15 CASS4 CATSPERE
CBX2 CBX8 CBY1 CCDC121 CCDC122 CCDC124 CCDC134 CCDC137 CCDC138 CCDC141 CCDC149 CCDC15 CCDC150 CCDC162P CCDC163 CCDC167 CCDC169 CCDC169-SOHLH2 CCDC171 CCDC180 CCDC184 CCDC185 CCDC191 CCDC22 CCDC28B
CCDC32 CCDC38 CCDC39 CCDC43 CCDC51 CCDC57 CCDC62 CCDC68 CCDC9 CCDC93 CCKBR CCN1 CCN2 CCNA1 CCNA2 CCNB1 CCNB2 CCNE1 CCNE2 CCNF CCNL2 CCNP CCR10 CD200 CD320
CD82 CD8A CDC123 CDC20 CDC25A CDC37L1 CDC42BPA CDC42BPG CDC42EP2 CDC50CP CDC5L CDC7 CDH15 CDH2 CDHR3 CDIPT CDK14 CDK2 CDK2AP1 CDK5 CDK5RAP1 CDK5RAP3 CDKL2 CDKL4 CDKN3
CDS1 CEBPZ CELF6 CELSR3 CENPA CENPE CENPF CENPH CENPM CENPO CENPU CEP104 CEP126 CEP131 CEP135 CEP152 CEP162 CEP192 CEP290 CEP295 CEP41 CEP55 CEP63 CEP72 CEP83
CERKL CETN3 CFAP126 CFAP144 CFAP161 CFAP210 CFAP251 CFAP263 CFAP276 CFAP43 CFAP44 CFAP45 CFAP46 CFAP57 CFAP58 CFAP61 CFAP90 CFAP91 CFLAR-AS1 CGN CGNL1 CH25H CHAC1 CHAC2 CHCHD1
CHCHD6 CHD5 CHEK1 CHERP CHGB CHIC1 CHKB CHKB-CPT1B CHLSN CHM CHMP2B CHP2 CHRDL2 CHRNA5 CHRNA7 CHRNB4 CHST13 CHST14 CHST8 CHTF18 CHTOP CHUK CIAPIN1 CIART CIBAR1-DT
CIDEA CIDECP1 CIMAP3 CIMIP2C CIMIP6 CIT CITED1 CIZ1 CKAP2 CKAP2L CKLF CKLF-CMTM1 CLCN7 CLDN1 CLDN11 CLDN23 CLDN3 CLGN CLIC3 CLMN CLN6 CLNS1A CLSPN CLVS2 CLXN
CLYBL CMPK2 CMSS1 CMTM3 CMTM8 CMYA5 CNIH3 CNPY1 CNPY4 CNTF CNTN1 CNTN2 CNTN5 CNTNAP2 CNTNAP5 COA5 COCH COL13A1 COL14A1 COL19A1 COL22A1 COL23A1 COL25A1 COL4A3 COL4A4
COL8A2 COLCA1 COLQ COMMD1 COMMD4 COPA COPG2 COPS5 COQ5 COQ9 CORO1A CORO2A COX15 COX5B COX6A2 CPAP CPE CPEB3 CPED1 CPNE4 CPNE6 CPNE7 CPZ CR1 CR1L
CR2 CRABP1 CRACDL CRACR2A CRB2 CREB3L4 CREG2 CRELD1 CRIP3 CRIPT CRLF1 CRLF3 CROCC CROT CRPPA CRTAP CRYBG1 CSE1L CSNK1E CSRP2 CST5 CTDP1 CTNND2 CTNS CTSC
CTSF CTSK CTSV CTXN2 CWC27 CWH43 CXCL12 CXCL14 CXCL16 CXCL3 CXCR4 CYB561 CYB5B CYB5R1 CYB5R2 CYBA CYCS CYP1B1 CYP24A1 CYP26A1 CYP27A1 CYP2S1 CYP4F11 CYP4F12 CYP4F3
CYRIB CZIB D2HGDH DAND5 DAPK2 DAZAP1 DAZAP2 DBI DBNDD1 DBNDD2 DBT DBX2 DCAF13 DCBLD1 DCDC1 DCHS2 DCLK1 DCLRE1C DCTN4 DCTN5 DCTPP1 DDIT4L DDN DDO DDX11
DDX23 DDX49 DDX50 DDX52 DDX54 DEF6 DEF8 DEGS2 DENND2C DENND6B DEPDC1 DEPDC1B DEPDC5 DERL2 DFFB DGAT2 DGKG DGKI DGLUCY DHCR24 DHCR7 DHFR DHODH DHRS4 DHRS7C
DHX38 DHX40 DIPK1C DIPK2A DIRAS2 DISC1 DKFZp451B082 DKK1 DKK2 DLAT DLEU2 DLEU7 DLGAP1 DLGAP5 DLL3 DLL4 DLX1 DMC1 DNAAF10 DNAAF11 DNAAF19 DNAAF3 DNAH10 DNAH14 DNAH6
DNAI2 DNAI3 DNAI7 DNAJB14 DNAJC10 DNAJC11 DNAJC14 DNAJC17 DNAJC22 DNAJC24 DNAJC28 DNAJC9-AS1 DNAL4 DNALI1 DNER DNM3 DNM3OS DNPH1 DOCK5 DOCK8 DOK4 DOK5 DOK7 DOLK DONSON
DPAGT1 DPF1 DPF3 DPH3 DPH6 DPP6 DPP9 DPY19L1 DPY19L2P2 DPY19L2P4 DPY30 DPYS DPYSL2 DPYSL4 DPYSL5 DRAM1 DRC9 DRD1 DRD2 DROSHA DSCC1 DSP DTL DTNB DTWD1
DTWD2 DUS2 DUS4L DUSP23 DUSP4 DUSP6 DXO DYDC1 DYDC2 DYNC2I2 DYNLT2 DYNLT4 DYNLT5 DYRK3 DZANK1 E2F7 EAF2 EBNA1BP2 EBP ECEL1P2 ECHDC3 ECI1 ECSIT ECT2L EDA
EDC3 EDNRA EEF1A1 EEF1DP3 EEFSEC EFCAB10 EFCAB12 EFCAB6 EFHD1 EFNB3 EFTUD2 EGFEM1P EGFLAM EGR3 EHD3 EIF2B1 EIF3I EIF3J EIF4E2 ELAPOR1 ELAVL2 ELAVL3 ELFN2 ELMO1 ELMOD2
ELOVL1 ELOVL2 ELOVL3 ELOVL4 ELOVL6 ELOVL7 ELP1 ELP2 ELP4 EMC1 EMC3 EMC7 EMILIN1 EML5 EMX2OS ENHO ENKD1 ENO4 ENPP4 ENPP5 ENTPD3-AS1 ENTPD5 ENTPD7 ENTR1 ENTREP2
ENTREP3 EOLA2 EP400 EPB41L2 EPB41L3 EPB41L4A EPCAM EPHA8 EPHB6 EPHX3 EPN3 EPO ERAL1 ERBB3 ERC2 ERCC2 ERCC3 ERCC4 ERCC6 ERG28 ERGIC3 ERI2 ERICH3 ERICH5 ERICH6
ERICH6B ERLIN1 ERMARD ERP44 ESPL1 ESPN ESR2 ESRP2 ESX1 ETFRF1 ETNK2 ETNPPL ETV4 ETV5 EVC2 EXD1 EXO1 EXO5 EXOSC7 EXPH5 EXTL1 EXTL2 F11R F2R F2RL1
F2RL3 F5 FA2H FAAP100 FADS6 FAF2 FAM110A FAM110C FAM111B FAM117B FAM131B FAM131C FAM151B FAM162B FAM167A FAM168A FAM171A2 FAM184B FAM199X FAM201A FAM20A FAM217B FAM227B FAM241B FAM24B
FAM24B-CUZD1 FAM3A FAM3B FAM43B FAM47E-STBD1 FAM53A FAM81A FAM86C1P FANCA FANCE FANCG FANCI FANCL FARP1 FASTKD2 FASTKD3 FAXC FBF1 FBN2 FBP1 FBXL13 FBXL18 FBXL21P FBXL6 FBXL9P
FBXO17 FBXO2 FBXO22 FBXO32 FBXO4 FBXO41 FBXW8 FBXW9 FCGRT FCHO1 FCHO2 FCHSD1 FDX2 FDXACB1 FECH FEN1 FER1L6-AS1 FERD3L FERMT3 FERRY3 FGD3 FGD4 FGF1 FGF12 FGF19
FGF20 FGF5 FGFR1 FHIP1A FHIT FHL2 FHOD3 FIBCD1 FIG4 FIGLA FIGN FIGNL1 FILIP1L FITM2 FKBP10 FKBP11 FKBP1B FLJ16779 FLJ36777 FLJ42393 FLT1 FLT3 FLT4 FLYWCH2 FMNL1
FMO2 FMO4 FNDC1 FNDC3B FNDC4 FNTB FOS FOSL1 FOXA1 FOXE1 FOXI3 FOXJ3 FOXM1 FOXN2 FOXN4 FOXRED1 FOXRED2 FRAS1 FREM3 FRK FRMD3 FRMD4B FRMD5 FRMPD1 FSTL5
FTSJ1 FTSJ3 FUBP3 FUT3 FZD9 G0S2 GAA GABRA2 GABRB2 GABRD GABRG1 GAD2 GADD45A GADD45GIP1 GADL1 GAL GALC GALE GALM GALNT1 GALNT15 GALNT17 GALNT3 GALNT5 GALNT6
GALNT9 GALNTL6 GALR1 GAN GARIN1A GARRE1 GARS1 GAS2 GAS2L2 GAS2L3 GATA4 GATA5 GATB GBP2 GBP4 GBX1 GBX2 GCA GCGR GCH1 GDAP1L1 GDAP2 GDE1 GDF10 GDF5
GDPD5 GEMIN6 GGACT GGH GGN GHSR GID4 GINM1 GINS3 GIPC1 GIPC2 GJA3 GJB2 GJB3 GJB6 GLB1L2 GLB1L3 GLMN GLP1R GLRB GLS2 GMDS GMEB1 GMIP GNAL
GNAZ GNG3 GNG7 GNG8 GNMT GNPTAB GOLGA1 GOLGA5 GOLGA8B GOLPH3 GON7 GPAM GPATCH11 GPATCH4 GPC2 GPC3 GPC5 GPC6 GPD1 GPHN GPR12 GPR137 GPR137C GPR150 GPR158
GPR161 GPR162 GPR183 GPR39 GPR63 GPR83 GPRASP3 GPRC5B GPRIN2 GPT2 GRAMD1A GRB14 GREB1L GRIN3A GRK3 GRK4 GRM6 GRM8 GRN GRWD1 GSAP GSC GSDMD GSPT1 GSR
GSS GSTM4 GSTO2 GSTTP2 GSX1 GTF2H3 GTSE1 GTSE1-DT GUCY1A1 GUCY1A2 GUCY2EP GULP1 GXYLT1 GZF1 H2AC11 H2AC14 H2AC15 H2BC10 H2BC11 H2BC12 H2BC14 H2BC15 H2BC26 H2BC5 H2BC8
H3C7 H4C3 HAAO HAGHL HAP1 HAR1B HARS1 HARS2 HAS2 HASPIN HAUS3 HAUS4 HAUS5 HBA1 HBM HCG25 HCG4 HCK HCN1 HCN2 HCRTR1 HCST HDAC3 HDAC9 HDHD2
HDHD3 HEATR5B HEBP1 HECTD3 HECW1 HECW2 HELB HELLS HERC3 HERC5 HES7 HGS HHEX HIGD2B HINFP HJURP HLA-L HLCS HMCN1 HMGA2 HMGCL HMGN4 HMOX1 HMSD HMX1
HMX3 HNF1A HNRNPUL1 HOOK1 HOPX HOTTIP HOXA13 HOXB13 HOXB7 HOXC10 HOXC13 HOXD1 HOXD9 HPDL HPSE HRH3 HRK HS3ST2 HS3ST3A1 HS6ST3 HSD11B1L HSD17B14 HSD17B7P2 HSPA12B HSPA14
HSPA4 HSPB1 HSPB6 HSPBP1 HTR1B HTR1E HTR7 HTR7P1 HTRA4 HUNK HUS1B HYAL2 HYAL3 IARS1 ICAM1 ID2 ID3 IDH2 IDH3A IDH3B IDUA IER5L IFI27L2 IFI30 IFI6
IFIH1 IFIT1 IFIT3 IFNAR2 IFNGR2 IFNLR1 IFRD1 IFT122 IFT20 IFT22 IFT27 IFT52 IFT70A IGBP1 IGF2-AS IGF2BP2 IGFBP3 IGFBP6 IGHMBP2 IGSF8 IGSF9 IKBIP IKBKG IL11 IL15
IL16 IL17RB IL17RC IL21R IL27RA IL34 IL40 IL5RA ILDR2 IMMP1L IMP4 IMPA2 INA INAVA ING4 ING5 INHBB INPP5B INPP5J INSM1 INSM2 INSYN2A INSYN2B INTS15 INTS4
INTS5 INTS7 INVS IPPK IQCB1 IQCC IQCK IQGAP3 IQSEC1 IRAG1-AS1 IRAK4 IRF6 IRF8 IRGQ IRS4 IRX3 IRX5 ISLR2 ISM1 ISM2 ISYNA1 ITGA2 ITGA4 ITGA8 ITGB4
ITPA ITPKA ITPR1 IVNS1ABP JMJD1C JOSD2 JPH1 JPH3 JPT1 KANK1 KANK4 KATNB1 KAZN KBTBD4 KCNA3 KCNA4 KCNB2 KCNC3 KCND1 KCND2 KCND3 KCNE3 KCNG3 KCNH1 KCNIP4
KCNJ10 KCNJ11 KCNJ2 KCNJ3 KCNJ4 KCNJ5 KCNJ6 KCNK13 KCNK5 KCNMB4 KCNN1 KCNQ3 KCNQ5 KCNS2 KCNT1 KCNT2 KCNV1 KCTD13 KCTD18 KCTD19 KCTD5 KDF1 KDR KHDC1 KIAA0319
KIAA0586 KIAA0930 KIAA1143 KIAA1549 KICS2 KIF13B KIF17 KIF18B KIF19 KIF20B KIF23 KIF26B KIF3B KIF4A KIF5A KIF6 KIFC3 KIRREL2 KLHDC7A KLHDC9 KLHL24 KLHL3 KLHL30 KLHL32 KLHL33
KLHL35 KLHL41 KLK10 KLRG2 KMT5A KNL1 KPNA2 KRABD1 KREMEN1 KRIT1 KRT18 KRT19 KRT7 KRT80 KRTCAP3 KY L3MBTL1 L3MBTL3 LAD1 LAMA2 LAMA4 LAMP1 LARP1B LARS1 LCN10
LEAP2 LEPROTL1 LETMD1 LGALS8-AS1 LGMN LGR6 LHFPL1 LHFPL3 LIG1 LIMA1 LIMD2 LIMS2 LINC00092 LINC00310 LINC00313 LINC00324 LINC00471 LINC00482 LINC00574 LINC00612 LINC00652 LINC00685 LINC01558 LINC02716 LINC02872
LINC02880 LINC02897 LINGO3 LIPG LIPT2 LITAF LIX1L LLPH LMBRD2 LMF1 LMLN LMNTD1 LMTK1 LMTK3 LMX1A LNPK LOC100128714 LOC100130950 LOC100131347 LOC100131496 LOC100131691 LOC100132111 LOC100134368 LOC100268168 LOC100272217
LOC100287015 LOC100287846 LOC100288846 LOC100288974 LOC100289361 LOC100505715 LOC100506178 LOC100506469 LOC100506472 LOC100507557 LOC100652768 LOC148413 LOC283731 LOC284023 LOC284798 LOC285847 LOC286189 LOC339529 LOC344967 LOC375196 LOC389247 LOC389705 LOC399815 LOC440461 LOC554206
LOC643770 LOC644554 LOC644961 LOC645434 LOC646762 LOC647323 LOC728084 LOC728392 LOC728819 LOC81691 LOC90834 LONRF3 LPAR1 LPAR2 LPAR3 LPCAT4 LPIN3 LRFN2 LRFN3 LRR1 LRRC15 LRRC2 LRRC20 LRRC23 LRRC34
LRRC36 LRRC38 LRRC4 LRRC46 LRRC61 LRRC71 LRRC75A LRRC8C-DT LRRFIP2 LRRK1 LRRK2 LRRN1 LRRN2 LRRTM1 LRRTM3 LRSAM1 LRWD1 LSM10 LSMEM2 LSR LTO1 LUZP2 LVRN LXN LY6S-AS1
LYN LYPLAL1 LYRM2 LZIC MACROD1 MACROH2A1 MAFB MAK16 MAL2 MAML3 MAMLD1 MAMSTR MAN2B1 MAN2B2 MAN2C1 MANBAL MAP3K13 MAP3K21 MAP3K9 MAP4K2 MAP6 MAP6D1 MAP7 MAP7D2 MAPK3
MAPK6 MAPKAPK5-AS1 MARCHF3 MARCHF4 MARCHF5 MARCKS MARVELD1 MARVELD3 MASP1 MAST4 MATCAP2 MATK MBD4 MBOAT1 MBTPS1 MCC MCF2L MCF2L-AS1 MCF2L2 MCFD2 MCIDAS MCM10 MCM4 MCM8 MCMDC2
MCOLN1 MCOLN2 MCOLN3 MCPH1 MCRIP1 MCTP1 MDGA2 MDH2 MDK ME1 MEAK7 MED12L MED23 MED8 MEF2B MEGF11 MELTF-AS1 MEOX1 MESP2 MEST MESTIT1 MET METAP1D METTL18 METTL5
MFAP1 MFNG MFRP MFSD2A MFSD2B MFSD8 MGARP MGC15885 MGC2889 MGC45800 MGC72080 MGMT MICAL1 MICU3 MIDN MIMS1 MIMT1 MINDY1 MIPEP MIR1204 MIR1248 MIR1284 MIR1286 MIR1470 MIR152
MIR1539 MIR17 MIR185 MIR18A MIR1915 MIR196B MIR203A MIR203B MIR210 MIR210HG MIR212 MIR26A2 MIR3115 MIR31HG MIR330 MIR34B MIR3621 MIR3656 MIR3663 MIR3664 MIR3666 MIR3684 MIR3687-1 MIR375 MIR3926-1
MIR3926-2 MIR3939 MIR3973 MIR3978 MIR4251 MIR4257 MIR4276 MIR4289 MIR4303 MIR4323 MIR4429 MIR4434 MIR4482 MIR4497 MIR4505 MIR4519 MIR4520-1 MIR4520-2 MIR4645 MIR4651 MIR4657 MIR4659A MIR4659B MIR4707 MIR4708
MIR4715 MIR4754 MIR4761 MIR4780 MIR4783 MIR4792 MIR484 MIR490 MIR551A MIR596 MIR615 MIR623 MIR760 MIR9-2HG MIR92B MIS18A MISO1 MIXL1 MKI67 MKS1 MLKL MLPH MLXIPL MMAB MMACHC
MME MMP15 MMP24 MMP25 MNMIP1 MNS1 MOB4 MOCS3 MOGAT1 MON1A MORC2-AS1 MORF4L1 MOSPD2 MOXD1 MPI MPND MPP3 MPP7 MPV17 MREG MROH6 MRPL2 MRPL21 MRPL3 MRPL38
MRPL4 MRPL41 MRPL43 MRPL55 MRPL58 MRPL9 MRPS12 MRPS15 MRPS16 MRPS17 MRPS27 MRPS30 MSANTD3 MSH2 MSRA MST1R MSX2P1 MT1F MT1JP MT3 MTA2 MTERF4 MTF1 MTFR2 MTG2
MTHFD1 MTIF2 MTMR7 MTRF1 MTRR MTX3 MVB12A MVD MVK MXD3 MXI1 MYADM MYBBP1A MYCBP MYCBPAP MYCL MYCNOS MYH7B MYLK MYO1A MYO1D MYO5A MYO5B MYO5C MYO7A
MYOM1 MYOM2 MYRF MYRIP MZT1 N4BP2 N4BP3 NAA80 NACA NACAD NAGPA NALF1 NAT16 NAT9 NCAM2 NCAPD2 NCAPG2 NCBP1 NCBP2 NCDN NCK1 NCOR1 NCSTN NDE1 NDFIP1
NDST3 NDUFA6 NDUFAF6 NDUFAF7 NDUFS5 NDUFV1 NEBL NECAB1 NECTIN1 NECTIN3-AS1 NEFL NEIL3 NEK2 NELFB NELL1 NEMP2 NETO2 NEURL1 NEURL2 NEUROG2 NEUROG3 NFKBIB NFRKB NFS1 NFXL1
NGDN NHEJ1 NHLRC1 NHS NHSL1 NHSL3 NICN1 NICOL1 NIF3L1 NIPAL1 NIPAL2 NIPSNAP1 NIT2 NKAIN2 NKX2-1 NKX3-1 NKX6-1 NLN NLRP14 NME1 NME1-NME2 NME5 NMU NNAT NOC2L
NOC4L NOCT NOL4 NOL7 NOP14 NOP16 NOP2 NOPCHAP1 NPBWR1 NPHP1 NPM2 NPY2R NPY4R NPY5R NR1D1 NR1H3 NR1H4 NRARP NRCAM NRG1 NRG3 NRGN NRIP2 NRK NRN1
NRSN2 NSL1 NSMAF NSMCE1 NSMCE2 NT5C1A NT5C2 NTHL1 NTRK3 NTSR2 NUCB2 NUDCD2 NUDT12 NUDT14 NUDT15 NUDT18 NUDT22 NUDT5 NUDT7 NUDT8 NUF2 NUFIP2 NUP188 NUP210 NUP210L
NUP43 NUP58 NUP88 NUPR1 NUSAP1 NWD1 NXNL2 NXPE2 NYAP1 OAT ODAD2 ODAD4 OFD1 OGFOD3 OGG1 OGN OIP5 OLA1 OPCML OPLAH OPN1SW OPN3 OPRK1 ORAI2 ORC3
OSBP2 OSBPL1A OSBPL6 OSCP1 OSGEPL1 OSGIN2 OSTC OTP OTUD3 OTULINL OVOL2 OXGR1 OXLD1 OXNAD1 OXT P2RX6 P2RY2 P3H1 P3H3 P3H4 P4HA3 P4HB PACC1 PACRGL PACS1
PACSIN3 PAFAH2 PAICS PAK5 PAK6-AS1 PALB2 PALM2AKAP2 PALMD PAN2 PANX2 PAOX PAQR8 PAQR9 PARL PARP8 PARPBP PARS2 PAX7 PAXX PBK PC PCDH15 PCDH19 PCDHAC1 PCGF2
PCK1 PCK2 PCLAF PCLO PCNT PCNX2 PCOLCE2 PCOTH PCSK1 PCSK9 PDCD10 PDCD2 PDCD2L PDCD7 PDE4A PDE8A PDE8B PDGFRL PDHB PDK1 PDK2 PDLIM5 PDX1 PDZD11 PDZD9
PDZRN4 PEBP4 PECR PEG3 PENK PEPD PERP PEX10 PEX11A PEX16 PEX2 PEX39 PEX5L PEX7 PFKM PFN4 PGAP4 PGBD1 PGCKA1 PGK1 PGLS PGM2L1 PHB1 PHETA1 PHF21B
PHF24 PHLDA2 PHOSPHO1 PHOSPHO2 PHOSPHO2-KLHL23 PHOX2A PHYHIPL PIANP PICALM PICK1 PIGA PIGF PIGG PIGH PIGK PIGZ PIH1D1 PIK3AP1 PIK3CD PIM2 PIMREG PIP5K1B PIP5KL1 PITX3 PKD2L2
PKHD1L1 PKP1 PLA2G2A PLA2R1 PLAAT1 PLAAT5 PLAC9 PLAGL1 PLAU PLAUR PLBD1 PLCB2 PLCD4 PLCE1 PLCXD1 PLCXD2 PLCXD3 PLD1 PLD3 PLD5 PLEKHA7 PLEKHD1 PLEKHF1 PLEKHG6 PLEKHG7
PLEKHH1 PLEKHH2 PLIN2 PLIN5 PLK1 PLK2 PLLP PLOD3 PLPP3 PLPP4 PLPP5 PLPPR1 PLPPR4 PLRG1 PLS1 PLXDC1 PMAIP1 PMEL PMM2 PMS2P4 PNKP PNMA2 PNMA8A PNO1 PNPLA3
PNPLA4 PNPLA5 PNPO POC1A PODNL1 PODXL POLB POLD3 POLDIP2 POLE4 POLH POLQ POLR2F POLR3F POLRMT POM121L2 POMC POMT1 POMT2 PON2 POP4 POPDC2 PORCN POT1 POU2AF3
POU3F1 POU4F2 PPARG PPCS PPFIA2 PPFIBP2 PPIEL PPIH PPIL3 PPIL6 PPM1F PPME1 PPP1CA PPP1R13B PPP1R14C PPP1R1A PPP1R1C PPP1R36 PPP1R42 PPP1R7 PPP1R9B PPP2R2C PPP3CA-DT PPP4R4 PRC1
PRDM2 PRDM8 PRELID2 PRIM1 PRKAA1 PRKAG2 PRKAR1A PRKCH PRKDC PRKN PRKRIP1 PRLHR PRMT2IP PRMT6 PRMT7 PRNP PRO0611 PROK2 PROSER2 PRPF31 PRR16 PRR7 PRRG4 PRRT4 PRSS12
PRSS27 PRSS30P PRTFDC1 PRTG PRUNE1 PRXL2A PRXL2B PRXL2C PSAT1 PSMC4 PSMD13 PSMD5 PSMG1 PSPN PSRC1 PSTK PSTPIP2 PTCD2 PTCH1 PTCHD4 PTDSS1 PTDSS2 PTER PTF1A PTGDR
PTGDS PTGER1 PTGER3 PTGR2 PTH2R PTPN3 PTPRZ1 PTRH2 PTRHD1 PUS3 PVALEF PVR PWP1 PWP2 PXMP4 PXYLP1 PYCARD PYCR1 PYGL PYROXD2 QARS QNG1 QPCT QRFPR QRSL1
QTGAL QTRT1 QTRT2 RAB11FIP4 RAB18 RAB23 RAB27B RAB2A RAB39A RAB39B RAB3A RAB3C RAB3IP RAB4B RAB4B-EGLN2 RABEP2 RABGGTA RABIF RAC3 RACGAP1 RAD1 RAD21L1 RAD51 RAD51AP1 RAD51C
RAD54B RAD9A RADIL RAET1K RAET1L RALGAPA2 RALGPS2 RALYL RAMAC RANGAP1 RAPGEF2 RAPGEF4 RAPGEFL1 RARS1 RARS2 RASGEF1A RASGEF1B RASGEF1C RASGRF1 RASGRF2 RASGRP1 RASIP1 RASL10B RAVER1 RAX
RBKS RBL1 RBM11 RBM19 RBM42 RBM43 RBM8A RBMS2 RCAN3 RCBTB1 RCC1L REC8 RECQL5 REEP6 RELL2 RELN REM1 REM2 RETREG1 RFC3 RFC5 RFESD RFK RFTN1 RFX5
RFX6 RFX8 RGL2 RGS4 RGS5 RGS7BP RHBDD1 RHBDF1 RHBDL1 RHBDL2 RHEBL1 RHNO1 RHOBTB1 RHOD RHPN1 RHPN1-AS1 RHPN2 RIBC2 RIMKLA RIMS1 RIMS2 RING1 RIPK2 RIPPLY3 RITA1
RNASET2 RND1 RNF112 RNF135 RNF141 RNF145 RNF175 RNF180 RNF32 RNF32-DT RNFT2 RNGTT RNLS RNMT RNPEP RNPS1 RNU11 ROBO2 ROBO4 ROCK1P1 ROMO1 ROPN1L RPA1 RPA2 RPAIN
RPAP1 RPAP2 RPH3AL RPIA RPL12 RPL23A RPL26L1 RPL27 RPL37A RPL39L RPP25 RPP25L RPP40 RPS2 RPS26P11 RPS6KA1 RPS6KA2 RPS6KA4 RPS6KL1 RPUSD1 RPUSD4 RRAGD RRAS2 RRM2 RRP7BP
RRP9 RSPH1 RSPH14 RSPH3 RSPH4A RTKN2 RTN4IP1 RTN4R RUNDC1 RUNDC3A RUNDC3B RUNX2 RUSC1-AS1 RUVBL1 S100A16 S1PR5 SACK1G SACK1H SALL2 SAMD12-AS1 SAMD5 SAP30BP SARM1 SARS1 SBDSP1
SBK1 SCAMP1 SCAP SCARNA2 SCIN SCMH1 SCN3B SCN5A SCN8A SCN9A SCNN1G SCP2 SCRT2 SCUBE2 SCUBE3 SDCBP SDF2L1 SDK2 SDSL SEC24A SEC61A2 SEC61B SEL1L3 SELENOS SEMA3A
SEMA4F SEMA5A SEMA5B SEMA6D SEMA7A SENP1 SENP2 SEPSECS SEPTIN10 SEPTIN3 SERGEF SERHL SERHL2 SERPINB8 SETD1A SETD6 SEZ6 SEZ6L SF3B2 SF3B5 SF3B6 SFI1 SFRP4 SGCA SGCD
SGIP1 SGK1 SGO1 SGO2 SGPP2 SGSH SGTB SH2D3A SH2D4A SH3D19 SH3GL1 SH3GL2 SH3GL3 SH3TC2 SHC3 SHC4 SHE SHF SHISA2 SHISA5 SHISA8 SHISAL2A SHISAL2B SHMT1 SHOX2
SHTN1 SIPA1L3 SIRAL1 SIRT5 SIX6 SKA1 SKA2 SKOR1 SKP2 SLBP SLC12A5 SLC12A8 SLC12A9 SLC15A2 SLC16A1 SLC16A10 SLC16A13 SLC18A3 SLC18B1 SLC19A3 SLC1A1 SLC22A15 SLC22A4 SLC24A3 SLC25A15
SLC25A18 SLC25A19 SLC25A23 SLC25A24 SLC25A34 SLC25A37 SLC25A43 SLC25A46 SLC25A48 SLC25A51 SLC26A11 SLC26A2 SLC26A6 SLC27A1 SLC29A2 SLC2A10 SLC2A6 SLC30A1 SLC30A10 SLC30A2 SLC32A1 SLC33A2 SLC35A5 SLC35B4 SLC35D3
SLC35D4 SLC35F1 SLC35F4 SLC35G1 SLC35G2 SLC38A3 SLC38A7 SLC38A9 SLC39A1 SLC39A11 SLC39A8 SLC43A1 SLC46A2 SLC47A1 SLC4A11 SLC4A1AP SLC4A2 SLC4A4 SLC4A8 SLC52A2 SLC66A1LP SLC67A2 SLC6A17 SLC6A2 SLC6A20
SLC6A3 SLC7A10 SLC7A4 SLC7A5P1 SLC7A5P2 SLC7A6OS SLC8B1 SLC9A2 SLC9A3 SLC9A7 SLCO2A1 SLCO4C1 SLEAR SLF2 SLFN12L SLFN13 SLIRP-OT1 SLITRK5 SLPI SLX4 SMAGP SMARCA5 SMARCE1 SMC1B SMIM11
SMIM20 SMIM26 SMIM43 SMO SMOX SMTNL2 SMUG1 SMYD2 SMYD4 SMYD5 SNAI3 SNAP25 SNAPC3 SNCB SNCG SNHG15 SNHG7 SNORA13 SNORA14B SNORA16A SNORA21 SNORA37 SNORA38 SNORA44 SNORA50C
SNORA78 SNORA7A SNORA81 SNORD104 SNORD12B SNORD139 SNORD16 SNORD18A SNORD27 SNORD28 SNORD44 SNORD48 SNORD54 SNORD58A SNORD65 SNORD82 SNORD87 SNRPE SNTG2 SNX17 SNX29 SNX31 SNX32 SNX7 SOAT1
SORBS3 SORCS1 SORCS3 SOWAHB SOWAHD SOX11 SOX14 SOX18 SOX3 SOX30 SOX8 SPACA9 SPAG5 SPAG5-AS1 SPATA2L SPATA32 SPATA4 SPATA7 SPATC1L SPATS2L SPC25 SPCS3 SPECC1 SPG7 SPHK1
SPIDR SPINT1 SPIRE2 SPMIP4 SPNS2 SPOCK3 SPOUT1 SPRING1 SPRY3 SPSB4 SPTLC2 SPTSSB SRBD1 SRGAP3 SRM SRP72 SRPK1 SRPK3 SRPRA SRRM2 SRRM4 SRSF7 SRXN1 SSNA1 SSR2
SSR4P1 SSTR2 ST20 ST3GAL3 ST6GAL2 ST6GALNAC2 ST6GALNAC4 ST8SIA2 ST8SIA5 ST8SIA6 STAG3 STAG3L4 STAMBPL1 STAR STARD10 STARD13 STARD5 STAT2 STBD1 STIL STING1 STK11IP STK32A STK32B STK35
STON1-GTF2A1L STOX1 STPG2 STRIP2 STX18 STX2 STX8 STYXL1 SULF2 SULT1C4 SUOX SUPT3H SUPT7L SUSD4 SUV39H1 SUV39H2 SV2C SWAP70 SYMPK SYNGR4 SYNJ1 SYP SYPL2 SYT12 SYT13
SYT2 SYT3 SYT6 SYT9 SYTL2 SZT2 TACO1 TAF13 TAF2 TAF6L TAFA4 TAPBPL TARBP2 TATDN3 TAX1BP1 TBC1D16 TBC1D31 TBC1D4 TBC1D7 TBC1D8 TBC1D9 TBL1X TBPL1 TBX1 TBX20
TBXA2R TCEAL7 TCEANC2 TCERG1L TCF24 TCF7 TCTN1 TEAD2 TEAD4 TEC TEDC2 TEFM TEKT1 TEKT3 TESC TESK1 TESK2 TEX30 TFAP2C TFAP2E TFAP4 TFEB TFIP11 TFPI2 TFPT
TGFA TGFBR2 TGIF2-RAB5IF TGM2 THADA THAP7 THAP7-AS1 THBS3 THEM4 THEM6 THEMIS2 THG1L THOC1 THOC5 THRA THSD1 THYN1 TIAM1 TIGD1 TIGD3 TIGD6 TIGD7 TIMCC TIMM10 TIMM29
TIMM9 TIMP3 TINCR TIPIN TLCD1 TLE5 TLE6 TLL1 TLL2 TLR2 TLR3 TLR5 TM4SF1 TM7SF2 TMC5 TMCO4 TMED1 TMEFF2 TMEM101 TMEM106B TMEM108 TMEM117 TMEM120B TMEM126A TMEM128
TMEM130 TMEM132A TMEM144 TMEM147 TMEM14C TMEM161A TMEM163 TMEM169 TMEM17 TMEM171 TMEM18 TMEM181 TMEM186 TMEM196 TMEM198 TMEM198B TMEM208 TMEM214 TMEM216 TMEM219 TMEM234 TMEM237 TMEM242 TMEM25 TMEM255B
TMEM267 TMEM273 TMEM35B TMEM44 TMEM52 TMEM54 TMEM59 TMEM61 TMEM67 TMEM79 TMEM87B TMEM9B TMPO TMSB10 TMSB15A TMSB15B TMT1B TMTC3 TNFAIP1 TNFRSF10A TNFRSF10A-DT TNFRSF10C TNFRSF11B TNFRSF13C TNFSF9
TNNC2 TOB1 TOGARAM2 TOP1MT TOP2A TOP6BL TOPBP1 TOR3A TP53 TP53TG1 TPD52L1 TPRKB TPST2 TPX2 TRABD TRAIP TRAP1 TRAPPC2 TRAPPC4 TRAPPC9 TRHDE TRIAP1 TRIM14 TRIM17 TRIM37
TRIM45 TRIM59 TRIM61 TRIM63 TRIM66 TRIM71 TRIOBP TRMO TRMT10B TRMT6 TRNAU1AP TROAP TRPC3 TRPT1 TRPV4 TSC2 TSC22D3 TSFM TSG101 TSNARE1 TSSK3 TSTD2 TTC14 TTC19 TTC23L
TTC28 TTC29 TTC3 TTC33 TTC39B TTC39C TTC4 TTC8 TTC9C TTK TTLL1 TTLL13 TTLL4 TTLL5 TTLL6 TTLL9 TTN TTPA TTPAL TUBA1A TUBA1B TUBA8 TUBB4A TUFM TUG1
TWIST1 TWNK TXN TXNDC16 TXNRD1 TXNRD3 TYK2 TYMSOS TYW3 TYW5 U2AF1L4 U2SURP UBASH3B UBE2C UBE2D2 UBE2D4 UBE2G1 UBE2M UBE2Z UBL5 UBR1 UBR7 UBXN1 UBXN10 UBXN7
UBXN8 UCHL1 UCHL3 UCN UCP1 UCP2 UGGT2 UGP2 ULBP3 ULK4 UNC50 UNC5A UNC5C UNC5D UNC80 UPB1 UPF1 UQCC1 UQCC5 URB1 URB1-DT URGCP USE1 USF1 USH1G
USP40 USP43 USP54 USPL1 UTP15 UTP20 VASH1 VAT1L VAV2 VAV3 VAX1 VAX2 VCPKMT VENTX VGLL2 VGLL3 VIRMA VMA12 VMA21 VMA22 VMP1 VPS13B VPS18 VPS35L VPS53
VRK2 VRK3 VSTM5 VWA2 VWA3B VWA5A VWDE WARS2 WASHC5 WDR18 WDR20 WDR3 WDR4 WDR45 WDR45B WDR49 WDR55 WDR5B WDR6 WDR74 WDR83 WDR86 WDR89 WDR93 WFIKKN2
WNT10A WNT2 WNT5A WNT6 WNT9B WSB1 WWC1 XPNPEP1 XPO5 XRN1 XRN2 YAE1 YBX3P1 YIF1A YIPF2 YJU2 YWHAZ ZAR1 ZBED3 ZBTB1 ZBTB14 ZBTB21 ZBTB6 ZBTB8B ZC3H12D
ZC3H6 ZC3H7B ZCCHC12 ZCCHC8 ZCCHC9 ZDBF2 ZDHHC12 ZDHHC13 ZDHHC22 ZDHHC23 ZDHHC4 ZFAND4 ZFAND6 ZFAT ZFP3 ZFP30 ZFP37 ZFP64 ZFP69B ZFP82 ZFPL1 ZFTRAF1 ZFYVE28 ZHX2 ZIC1
ZIM2 ZKSCAN2 ZMAT4 ZMYM5 ZNF114 ZNF132 ZNF16 ZNF165 ZNF169 ZNF195 ZNF20 ZNF204P ZNF214 ZNF222 ZNF223 ZNF229 ZNF23 ZNF232 ZNF234 ZNF260 ZNF271P ZNF274 ZNF284 ZNF287 ZNF296
ZNF319 ZNF32 ZNF331 ZNF334 ZNF337 ZNF33A ZNF33B ZNF343 ZNF35 ZNF354A ZNF358 ZNF365 ZNF367 ZNF382 ZNF385A ZNF396 ZNF398 ZNF420 ZNF425 ZNF428 ZNF43 ZNF431 ZNF433 ZNF436-AS1 ZNF443
ZNF45 ZNF451 ZNF454 ZNF470 ZNF471 ZNF473CR ZNF48 ZNF480 ZNF488 ZNF491 ZNF497 ZNF500 ZNF501 ZNF502 ZNF510 ZNF527 ZNF528 ZNF529 ZNF530 ZNF546 ZNF557 ZNF559-ZNF177 ZNF568 ZNF573 ZNF579
ZNF584 ZNF589 ZNF594 ZNF595 ZNF600 ZNF614 ZNF615 ZNF620 ZNF624 ZNF630 ZNF639 ZNF641 ZNF646 ZNF653 ZNF667 ZNF681 ZNF684 ZNF689 ZNF691 ZNF697 ZNF70 ZNF700 ZNF701 ZNF702P ZNF704
ZNF718 ZNF724 ZNF737 ZNF75A ZNF761 ZNF763 ZNF765 ZNF774 ZNF777 ZNF781 ZNF783 ZNF786 ZNF788P ZNF804A ZNF804B ZNF81 ZNF813 ZNF816 ZNF816-ZNF321P ZNF833P ZNF835 ZNF836 ZNF845 ZNF850 ZNF862
ZNF875 ZNF878 ZNF93 ZNHIT1 ZNHIT6 ZPBP ZRSR2 ZSCAN16 ZSCAN22 ZSCAN25 ZSCAN29 ZSCAN30 ZSWIM2 ZWINT
